cheilitis
Homo sapiens, Harmonizome dataset DISEASES Text-mining Gene-Disease Association Evidence Scores

A lip disease characterized by the inflammation of the lips; which may include the perioral skin, the vermilion border and the labial mucosa. (Human Disease Ontology, DOID_1762)

Set type: disease
Association: gene-disease associations from automated text-mining of biomedical literature
Measurement: association by text-mining

Genes (57):
CD4 KIN UNC93B1 STAG2 IMPA1 RARG MBTPS2 MDM2 NADK KRT13 TP53 CYP26A1 FMN1 PTPRN2 CDKN2C GCG KRT16 LALBA TF JPT1 CLEC3A CLEC2B CLEC10A WNT5A THRB
F2RL1 CCNE1 DSG3 DSG1 NR1I2 HBA1 HBA2 MEN1 IFNA1 MSH2 CDKN2B PROS1 ALPG ALPP ALPL PMEL MMP12 SDC1 MMP9 MLH1 CARTPT CMA1 SERPING1 RARS1 SERPINB1
IDO1 ALB ACE COL17A1 TNFRSF1B LYZ MMP2
